# oxidoreductase activity, acting on CH-OH group of donors

Organism: Candida parapsilosis CDC317
Source: Gene Ontology annotations
Aspect: molecular function
Evidence codes: IEA electronic annotation

Catalysis of an oxidation-reduction (redox) reaction in which a CH-OH group act as a hydrogen or electron donor and reduces a hydrogen or electron acceptor.

Genes annotated directly (3):
- CPAR2_204420 (uncharacterized protein): enables, IEA
- CPAR2_204430 (GMC family oxidoreductase): enables, IEA
- ZWF1 (glucose-6-phosphate dehydrogenase): enables, IEA

Further genes annotated to more specific terms (38):
- ADH1 (Adh1p)
- ALO1 (D-arabinono-1,4-lactone oxidase)
- CPAR2_103670 (uncharacterized protein)
- CPAR2_110430 (uncharacterized protein)
- CPAR2_200520 (uncharacterized protein)
- CPAR2_203440 (formate dehydrogenase)
- CPAR2_203450 (uncharacterized protein)
- CPAR2_207700 (uncharacterized protein)
- CPAR2_502770 (2-dehydropantoate 2-reductase)
- CPAR2_601840 (NAD(P)-dependent alcohol dehydrogenase)
- CPAR2_601950 (NADP-dependent alcohol dehydrogenase)
- CPAR2_701460 (pyridoxine 4-dehydrogenase)
- CPAR2_806620 (uncharacterized protein)
- CPR-C1
- CPR-C2
- ERG26 (sterol-4-alpha-carboxylate 3-dehydrogenase (decarboxylating))
- GPD1 (glycerol-3-phosphate dehydrogenase (NAD(+)))
- GPD2 (Gpd2p)
- HIS4 (trifunctional histidinol dehydrogenase/phosphoribosyl-AMP cyclohydrolase/phosphoribosyl-ATP diphosphatase)
- HMG1 (hydroxymethylglutaryl-CoA reductase (NADPH))
- IDH1 (isocitrate dehydrogenase (NAD(+)))
- IDH2 (isocitrate dehydrogenase (NAD(+)))
- IDP1 (isocitrate dehydrogenase (NADP(+)))
- IDP2 (isocitrate dehydrogenase (NADP(+)))
- IFM3 (Ifm3p)
- IMH3 (IMP dehydrogenase)
- LEU2 (3-isopropylmalate dehydrogenase)
- LEU4 (2-isopropylmalate synthase)
- LYS12 (homoisocitrate dehydrogenase)
- MAE1 (malate dehydrogenase (oxaloacetate-decarboxylating))
- MDH1 (malate dehydrogenase)
- MDH1-1 (malate dehydrogenase)
- SADH
- SCR2
- SCR3
- SER33 (phosphoglycerate dehydrogenase)
- SOU2
- XYL2 (L-iditol 2-dehydrogenase)

Identifier: GO:0016614
Parent terms: is a oxidoreductase activity
Child terms with annotated genes: malate dehydrogenase activity (4); oxidoreductase activity, acting on the CH-OH group of donors, NAD or NADP as acceptor (37); oxidoreductase activity, acting on the CH-OH group of donors, oxygen as acceptor (3); hexitol dehydrogenase activity (1)
